GO term: seryl-selenocysteinyl-tRNA kinase activity
Species: Gallus gallus
Database: Gene Ontology annotations
Description: Catalysis of the reaction: Ser-tRNA(Sec) + ATP = Sep-tRNA(Sec) + ADP.
Identifier: GO:0098620
Parent terms: is a phosphotransferase activity, alcohol group as acceptor; is a catalytic activity, acting on a tRNA
Aspect: molecular function
Evidence codes: IEA electronic annotation

Genes annotated directly (1):
- PSTK (phosphoseryl-tRNA kinase): enables, IEA
